# metdependent

Organism: Homo sapiens
Source: Harmonizome dataset GeneRIF Biological Term Annotations
Set type: biological term
Association: gene-biological term associations from literature-supported statements describing functions of genes
Measurement: association by literature curation

Genes (7):
CD151, CBL, ITGB4, ABL1, TP53, HIF1A, MET
